Phietavirus MR11: curated Gene Ontology annotations
Source: UniProt-GOA
Evidence codes: IDA direct assay

viral release from host cell by cytolysis (biological process, GO:0044659)
- orf65 (N-acetylmuramoyl-L-alanine amidase): involved in, IDA PMID:17955443
